PMC8375304-Table 5.XLSX-Reactome up-regulated-Unnamed 8
Homo sapiens, Enrichr library Rummagene signatures

Study: PMC8375304
Set type: gene sets mined from supplementary tables of open-access papers
Resource: https://rummagene.com/

Labelled up (19):
RPL30 DYNLL1 TUBB4B CCT2 SOD1 DDX39B GSN TCP1 RPS8 PTGES3 YWHAZ HSP90AA1 YWHAG TUBA1A RPS2 TUBB HSP90AA4P YWHAQ RPL3
